Disease: Familial hypocalciuric hypercalcemia type 2
Species: Homo sapiens
Database: Orphanet rare diseases and associated genes
Identifier: ORPHA:101049
Parent terms: is a Familial hypocalciuric hypercalcemia

Associated genes (1):
- GNA11 (G protein subunit alpha 11): disease-causing germline mutation(s) (loss of function), PMID:23802516
